Set: Talipes equinovarus
Species: Homo sapiens
Database: Enrichr library Rare Diseases GeneRIF ARCHS4 Predictions
Set type: genes associated with a disease
Resource: https://www.ncbi.nlm.nih.gov/gene/about-generif

Genes (200):
ABL1, AC009336.19, AC013461.1, ACTA1, ACTN2, ACTN3, ADGRA2, ADSS1, AGL, ALPK3, AMOTL1, AMPD1, ANKRD23, ANKRD52, APOBEC2, ARHGEF17, ASB10, ASB2, ATP2A1, ATP2A2, C10orf71, CA3, CACNA1S, CACNG1, CALML6,
CASQ1, CAVIN1, CAVIN4, CDC42BPB, CH17-472G23.4, CKM, CLIC5, CLTCL1, CMYA5, CNOT12, COL12A1, COL15A1, COL16A1, COL5A1, COL5A2, COQ8A, CORO6, COX6A2, CRTAP, CSRP3, DAG1, DCAF6, DDR2, DES, DHRS7C,
DUSP13B, DVL1, EFEMP2, EHD2, ENO3, EVC, FBN1, FBP2, FHL1, FHL3, FITM1, FKBP10, FSTL1, FYCO1, GYS1, H6PD, HDLBP, HJV, HOXC10, HOXD10, HOXD9, HSPB2-C11orf52, HSPB6, HSPB8, INPPL1,
JCAD, JPH2, KANK2, KCNJ12, KIF13A, KIF1C, KIRREL1, KLHL38, KLHL40, KLHL41, LAMA4, LAMB1, LAMB2, LAMC1, LDB3, LMCD1, LMOD2, LRRC14B, LRRC39, MAP4, MAST2, MB, MEOX2, MFN2, MPRIP,
MRC2, MXRA8, MYADML2, MYBPC1, MYBPC2, MYF6, MYL1, MYL11, MYLK2, MYO18A, MYO18B, MYO1C, MYOM1, MYOM2, MYOM3, MYOT, MYOZ1, MYPN, NDST1, NEB, NFE2L1, NID1, NRAP, NT5C1A, OBSCN,
OGDH, PACSIN3, PARVA, PDGFRB, PDLIM3, PEBP4, PERM1, PGAM2, PGM1, PHKA1, PLPP7, PPDPFL, PPP1R3A, PPP1R3C, PRKACA, PRKAG3, PROB1, PTK7, PYGM, RBM24, RP11-766F14.2, RPL3L, RPL7P3, RYR1, SCARF2,
SCN4A, SEMA6C, SERPINH1, SETD7, SGCA, SGCG, SH3PXD2A, SHISA4, SIX1, SLC12A4, SLN, SMCO1, SMTN, SMTNL1, SMTNL2, SMYD1, SPEG, SRL, STAC3, STYXL2, SVIL, SYNM, SYNPO, SYPL2, TAOK2,
TCAP, TCEA3, TEAD1, TMEM38A, TMEM52, TMOD4, TNNC1, TNNC2, TNNI2, TNNT1, TNNT3, TPM2, TRDN, TRIM54, TRIO, TSPAN9, TTN, TXLNB, UCP3, UNC45B, USP13, VGLL2, XIRP2, YBX3, ZBTB47
